Organism: Mus musculus
Source: Gene Ontology annotations
Aspect: molecular function
Evidence codes: IBA biological aspect of ancestor; IEA electronic annotation; ISO sequence orthology

Genes annotated directly (4):
- Gnao1 (guanine nucleotide binding protein, alpha O): enables, ISO
- Gnaz (guanine nucleotide binding protein, alpha z subunit): enables, ISO; IEA
- Gnai3 (G protein subunit alpha i3): enables, ISO
- Gnai1 (G protein subunit alpha i1): enables, IBA; ISO

Further genes annotated to more specific terms (1):
Arrb2

GO term: G protein-coupled serotonin receptor binding
Binding to a metabotropic serotonin receptor.
Identifier: GO:0031821
Synonyms: G-protein coupled serotonin receptor binding; metabotropic 5-hydroxytryptamine receptor binding; metabotropic serotonin receptor binding
Parent terms: is a G protein-coupled receptor binding
Child terms with annotated genes: type 2A serotonin receptor binding (1)
